Organism: Homo sapiens
Source: Harmonizome dataset CTD Gene-Chemical Interactions
Set type: chemical
Association: gene-chemical associations by manual literature curation
Measurement: association by literature curation

Genes (48):
ADAM9, ADRB2, AKT1, AR, ARG1, ARG2, ATF3, CASP3, CDC6, CDH1, CDKN1A, CLU, CREBBP, CYP11A1, CYP19A1, EIF4EBP1, EZR, FABP4, FOS, IGF1, IGFBP1, IGFBP3, IL6, KLK3, LDLR,
MAP2K1, MAP2K2, MAPK1, MAPK3, NCOA1, NCOA2, NCOR2, NTS, OSM, PA2G4, PHB1, PTEN, RB1, RPS6, RPS6KB1, SMARCA4, TERT, TMEFF2, TNF, TP53, TPD52, TYMS, UXT

Gene set: bicalutamide
A sulfone that is an oral non-steroidal antiandrogen used in the treatment of prostate cancer and hirsutism. (Chemical Entities of Biological Interest Ontology, CHEBI_3090)
Link: http://ctdbase.org/detail.go?type=chem&acc=C053541
